ZBED2 (zinc finger BED-type containing 2)
Homo sapiens, ChEA3 tissue library, urinary

Content: genes co-expressed with the factor in samples of this tissue

Co-expressed genes (300):
LAMA3 PLEK2 LAMC2 PTHLH FERMT1 ALOXE3 LAMB3 KRT16P4 PORCN SERPINB5 ENKUR OSCAR MRGPRX3 RNASE7 GJB3 IL36B COL17A1 IL1A TMEM40 S100A2 ZP4 RPEP6 PNLIPRP3 RAB38 KRT17
HEPHL1 SPANXA1 SPANXA2 ANXA3 KRT14 RP11-193H5.2 MAGEA11 LIMA1 KRT6A RP11-550F7.1 PRNP GNA15 TPBG BCAR3 CDA NLRP10 HMGB3P8 S100A10 GPR87 C1orf74 XDH KRT16P5 AJ239321.3 SNAI2 BCRP9
KRT17P6 HNRNPA1P33 PPP2R2C SERPINB7 AHNAK2 LHX5 ANXA8L1 NSG1 SERPINB8 IL18 RP11-471N19.1 SDR16C5 KRT16P6 ETHE1 GJB5 BNC1 OR6C70 B3GNT5 KRT17P3 ANXA8 IL20RB TTLL11 TGM4 SERPINB2 S100A11
TNS4 CCL20 OR9I2P MYO1B FEZ1 ITGB4 GLULP5 CDH3 STK17A F3 DUSP7 RP11-493L12.6 GU182338.2 VSTM2L ITGA6 AREG CTAGE15 SOX15 EGFR IL36G PANX1 CAP1 AC008155.2 C11orf87 MICAL2
RRAS SLC22A15 NIPAL4 NT5E AC004231.7 IGHV1OR15-6 AC133551.1 ASAP2 PPP1R14C NBPF21P SEC14L2 PDPN IL38 CLMB PPP4R4 ANTXR2 TLR2 NOD2 RP1-52J10.9 CD109 PKP2 TBC1D2 IRF6 C19orf33 AC004911.2
LACC1 DEFB4A ADGRF4 SDCBP2 SH3RF2 PRB1 GJB2 GSDME ANXA2 ADAM20P3 MYBPHL VEGFC CNBD1 SLC26A2 CLCA2 KRT77 FTSJ1 PLEKHG5 FGFR3P5 KRT75 POPDC3 OXSR1 BRD7P6 PMEPA1 CAV2
GAPDHP26 KRT16P1 RIOK3 GALNT3 ZNF736P9Y GM2A KRT9 PTPN1 ABI1 SMYD2 SLCO1B3 RP11-80F22.8 ALOX15B SPANXB1 CCN6 RP11-382F24.1 TM4SF19-DYNLT2B FSTL3 RAP1GDS1 TAS2R38 AADACP1 PI4K2A OPN4 AVPI1 RP11-158C21.3
SHC1 LUZP1 TENM2 LYLDT1 ARHGEF5 TMOD3 TES DSE CD86 AGGF1P6 PLP2 CPA6 CARD17P CEACAMP11 SIGLEC18P HTR7 OR10A3 RAC2 NDE1 OR6C2 ARTN TPM4 CD164L2 CAB39 DSG2
AC093162.5 ANXA2P2 CTB-60B18.22 VPS4B TPD52L2 SLC20A2 MAP2K1 AC113618.2 KRT34 SFN CAMSAP2 PXN LGALS9B FBLIM1 KCTD9 TP53TG3F IFNGR1 NCF2 SERINC3 NTF4 PTPN12 SEPTIN10 PYGB AJUBA CTAGE4
ELK3 RAB3GAP1 SLAMF9 RPE65 OPTN FRMD6 ARHGEF34P PKP3 IPMKP1 MTSS1 KRTAP13-2 CAPNS2 PDCD1LG2 KLF7 RNF145 TBC1D3F ADRB2 SLC25A24 AP3S1 RBMS1P1 IVL SLC25A43 RP11-679I18.4 SH3KBP1 PAGE3
MRPL45P1 ZNF474 S100A14 UCN2 GAST IGKV1OR-3 SH2D5 NBEAP1 ITPR3 TNIP1 FSCN1 NAA20 S100A16 ST6GALNAC2 ARL8B IL31RA XG DAPP1 MDFI RAET1L SLC7A11 GSTO1 FBXO39 ADK BAIAP2L1
PPP1R13L COL4A6 C22orf23 MSLN GPR153 KLC3 CSN3 TNNT1 KRT6B SLC39A6 TNFRSF6B ARPC2 KRT8P35 NANOGP7 DQX1 FGFBP1 PMFBP1 MBOAT2 RPS6KA1 CTAGE8 LRRC8A EFNB1 TRIM35 DCBLD1 BMAL2
